Organism: Homo sapiens
Source: ChEA3 tissue library, fibroblast
Content: genes co-expressed with the factor in samples of this tissue

Co-expressed genes (300):
TJP1, RFX7, PRRC2C, EP300, PEAK1, ATXN7, SETD5, KLF7, PSMD10P1, SMG1, KMT2A, AFF1, MED13, GATAD2B, OTUD4, BPTF, GCSAM, NF1, POGZ, NCOA3, REL, PAPPA, IL1A, MTRNR2L10, VCAN,
CHD2, SMG1P1, CBL, BRAF, WNK1, CXCL1, RAPH1, TAOK1, EIF4G3, ELK4, PRR14L, IL6, ANKRD17, HIVEP2, PATL1, HMGB1P23, AGO2, ZNF532, ZSWIM6, MACF1, MTRNR2L1, APBB2, ANKRD50, CLASP1, AFF4,
CCDC6, NOTCH2NLA, GOLGB1, SPEN, NFAT5, CDK12, LUZP1, BMPR2, NAV1, FRS2, MED14, INHBA, ABI2, SLC2A3P1, TAB2, HELZ, ASXL2, GLIS3, PTBP3, PHB1P2, RASAL2, SIPA1L1, SPRY4, MRTFB, FNDC3B,
MAML2, NUP214, UTRN, SETD2, CREBBP, USF3, LRP6, ALMS1, NIPBL, KIAA1328, ITPR2, SCAF4, FMNL3, EIF4EBP2, ATF7, BHLHE40, PTPRB, PARP8, NPIPB4, MYOCD, PRDM2, ZNF217, POU2F1, DMD, HLA-DPA3,
RP1-95L4.2, MYH13, MYSM1, GABRB2, PCNX1, NFKBIZ, PPP1R12B, TET3, CCND2, NCOA7, ZPR1, ARHGAP32, HOOK3, NR2C2, LARP1, RNF169, NCOA6, SPECC1, FAM228B, RUNX1, GSK3B, CNOT1, UBR4, SINHCAFP3, SESTD1,
SERPINA9, DICER1, KMT2D, AP000769.1, LCOR, ITGB1P1, RBBP6, KMT2C, MLLT10, ZNF618, CEP170, USP25, CFLAR, PIK3C2A, XRN1, LEMD1, CDCP1, HUWE1, SP1, ZBED6, JMJD1C, PTPN12, AK4, AC021876.4, RP5-1155K23.4,
HIPK1, NLK, MTRNR2L8, ELF2, NSD1, NSD3, CTD-2339M3.1, ASH1L, CDR1, TNKS, KMT2E, KDM7A, RLIMP1, ZNF609, TANC2, UBN2, LIMS1, DACT1, TAS2R6P, ZDBF2, KIAA0040, ZNF460, SMG7, GPATCH2L, XAF1,
ERC1, ARID1A, RBM33, WDFY3, CASK, ZKSCAN8, PTPRE, CCSER2, PCM1, FGF13, RERE, SMG1P3, FOXO1, CEP350, USP24, GLI2, NHSL2, TIGD1, ZNF462, MARF1, PDLIM5, QSER1, NUP153, CHD7, ZNF827,
ZC3H11A, PHF3, ZBTB39, CHD6, RP11-506H20.2, ETS1, C2CD3, VPS13B, MXD1, MTRNR2L11, RP11-927P21.12, WAC, TPM1, SLC7A2, ERN1, MED13L, LCP1, CDH2, RP1-28C20.1, HERC2P9, PARD6B, LATS1, DYRK1A, CPLANE1, BRPF3,
NR6A1, PHB1P13, SLMAP, KHDC1P1, RP11-274B21.1, SETX, R3HDM1, TLE4, EPC2, RP11-520B13.8, DGKH, SEC24B, AHR, VPS13A, PDE10A, ZNF641, ARHGAP21, ICE1, SMARCC1, TMED8, SIN3A, ADAMTS12, CCDC125, NMNAT2, RP11-214K3.5,
MTRNR2L6, SPDYE2, CLCP1, HHIP, TNFAIP3, B3GALT5, AIF1, AMER1, TPR, SRCAP, B4GALT5, KDM6A, RALGAPB, POMK, OR52B5P, MICAL2, TRIP12, ADAMTSL3, MYCT1, RNGTTP1, H1-6, AHCYL1, ZFC3H1, PTPN14, SPDYE16,
ZC3H12C, MBD5, WWC2, APOL6, CTC-260E6.7, BAZ2B, BOD1L1, ITSN1, MTAPP2, PCDHGC4, AHCTF1, CBX5, RBM17P2, HLA-DPB2, PALM2AKAP2, WT1, BRWD3, BLOC1S6, ABCF2P2, CTC-398G3.1, SOS1, KIF2A, ARID1B, KDM3A, LRCH3

Transcription factor: HIVEP1 (HIVEP zinc finger 1)
